mulibrey nanism
Homo sapiens, Rat Genome Database disease ontology annotations

A syndrome that is characterized by global growth retardation of the muscle, liver, brain and eyes as well as constrictive pericarditis and has material basis in mutations in the TRIM37 gene.

Identifier: DOID:0050436
Synonyms: MUL; mulibrey growth disorder; mulibrey nanism syndrome; muscle liver brain eye nanism; Perheentupa syndrome; pericardial constriction and growth failure
Parent terms: is a autosomal recessive disease; is a syndrome; is a Dwarfism
Evidence codes: EXP inferred from experiment; IAGP association of genotype and phenotype; ISS sequence or structural similarity

Genes annotated directly (3):
- TRIM37 (tripartite motif containing 37): EXP from CTD PMID:14757854; IAGP from ClinVar; IAGP from OMIM; 5 more
- TRPM3 (transient receptor potential cation channel subfamily M member 3): IAGP from ClinVar PMID:25741868
- PNPLA7 (patatin like domain 7, lysophospholipase): IAGP from ClinVar
